Organism: Homo sapiens
Source: Alliance of Genome Resources disease annotations
Evidence codes: IAGP association of genotype and phenotype

Associated genes (1):
- LAT (linker for activation of T cells): implicated, IAGP

Disease: immunodeficiency 52
A T cell deficiency characterized by onset of severe recurrent infections in infancy and a defect in T-cell receptor signaling resulting in variable immunological disorders that has material basis in homozygous or compound heterozygous mutation in LAT on chromosome 16p11.2.
Identifier: DOID:0111983
Synonyms: IMD52; severe combined immunodeficiency due to LAT deficiency
Parent terms: is a autosomal recessive disease; is a T cell deficiency
